GO term: magnesium ion export from mitochondrion
Species: Schizosaccharomyces pombe
Database: Gene Ontology annotations
Description: The directed movement of magnesium ions out of mitochondrial matrix into the cytosol by means of some agent such as a transporter or pore.
Identifier: GO:1990616
Synonyms: magnesium ion efflux from mitochondrion
Parent terms: is a mitochondrial magnesium ion transmembrane transport
Aspect: biological process
Evidence codes: IBA biological aspect of ancestor

Genes annotated directly (1):
- mme1 (ATP-Mg/Pi carrier protein): involved in, IBA
